geranylgeranyl diphosphate synthase activity
Canis lupus familiaris, Gene Ontology annotations

Catalysis of the reaction: (2E,6E)-farnesyl diphosphate + isopentenyl diphosphate = (2E,6E,10E)-geranylgeranyl diphosphate + diphosphate.

Identifier: GO:0004311
Synonyms: farnesyltranstransferase activity; geranylgeranyl pyrophosphate synthase activity; geranylgeranyl pyrophosphate synthetase activity; geranylgeranyl-diphosphate synthase activity; geranylgeranyl-PP synthetase activity
Parent terms: is a prenyl diphosphate synthase activity
Aspect: molecular function
Evidence codes: IBA biological aspect of ancestor; IEA electronic annotation

Genes annotated directly (3):
- A0A8I3P1T6: enables, IBA
- COX10 (cytochrome c oxidase assembly factor heme A:farnesyltransferase COX10): enables, IEA
- GGPS1 (geranylgeranyl diphosphate synthase 1): enables, IEA; IBA
